# positive regulation of activated T cell proliferation (GO:0042104)

Organism: Mus musculus
Source: miEAA, GO Annotations indirect mature

microRNAs (86):
mmu-miR-292a-5p, mmu-miR-466i-3p, mmu-miR-212-3p, mmu-miR-665-3p, mmu-miR-466a-5p, mmu-miR-876-5p, mmu-miR-615-5p, mmu-miR-15a-5p, mmu-miR-329-3p, mmu-miR-29a-3p, mmu-miR-706, mmu-miR-466i-5p, mmu-miR-675-3p, mmu-miR-669i, mmu-miR-18a-5p, mmu-miR-466p-3p, mmu-miR-466d-5p, mmu-miR-125b-5p, mmu-miR-466e-5p, mmu-miR-134-5p, mmu-miR-466m-5p, mmu-miR-3079-5p, mmu-miR-669h-3p, mmu-miR-709, mmu-miR-297c-5p,
mmu-miR-24-3p, mmu-miR-466m-3p, mmu-miR-1a-3p, mmu-miR-129-5p, mmu-miR-511-3p, mmu-miR-297a-5p, mmu-miR-5135, mmu-miR-466h-3p, mmu-miR-3082-5p, mmu-miR-324-3p, mmu-miR-466l-5p, mmu-miR-3075-5p, mmu-miR-448-3p, mmu-miR-297b-5p, mmu-miR-142a-3p, mmu-miR-26a-5p, mmu-miR-1195, mmu-miR-362-3p, mmu-miR-1199-5p, mmu-miR-290a-5p, mmu-miR-466o-3p, mmu-miR-155-5p, mmu-miR-10a-5p, mmu-miR-298-5p, mmu-miR-29b-3p,
mmu-miR-1198-5p, mmu-miR-3090-5p, mmu-miR-669j, mmu-miR-124-3p, mmu-miR-759, mmu-miR-3065-5p, mmu-miR-425-5p, mmu-miR-466n-5p, mmu-miR-466j, mmu-miR-362-5p, mmu-miR-210-3p, mmu-miR-9-5p, mmu-miR-122-5p, mmu-miR-466k, mmu-miR-499-5p, mmu-miR-346-3p, mmu-miR-141-3p, mmu-miR-136-5p, mmu-miR-466h-5p, mmu-miR-669k-3p, mmu-miR-216a-5p, mmu-miR-494-3p, mmu-miR-466c-3p, mmu-miR-339-5p, mmu-miR-216b-5p,
mmu-miR-135a-2-3p, mmu-miR-133a-3p, mmu-miR-200a-3p, mmu-miR-1b-5p, mmu-miR-30e-5p, mmu-miR-466p-5p, mmu-miR-3089-5p, mmu-miR-10b-5p, mmu-miR-669m-5p, mmu-miR-466b-3p, mmu-miR-1187
